Organism: Homo sapiens
Source: Harmonizome dataset DGIdb Drug Targets 2026
Set type: drug
Association: protein-drug associations by data aggregation and curation
Measurement: association by data aggregation

Genes (42):
PTPRC, MSR1, NCF1, HTRA1, APRT, PCBD1, GPD2, H4C16, PXN, ZAP70, ERCC6, EIF4E, ATF2, GCLM, MT1H, PRDX1, XRCC5, TDO2, DIABLO, TNFRSF10A, RPE65, COL18A1, SFTPA1, CAMK2B, ITGB2,
ADA, CCN2, NTF3, GFAP, F9, ITGAL, LPL, DDIT3, FCGR3A, TGFB1, SLC2A4, AGTR1, MAPK14, BDNF, CDK2, ABCB1, PIK3CG

Gene set: HYDROGEN PEROXIDE
An inorganic peroxide that has formula H2O2. (Chemical Entities of Biological Interest Ontology, CHEBI_16240)
Link: https://dgidb.org/results?searchType=drug&searchTerms=HYDROGEN PEROXIDE
